# GATOR1 complex

Organism: Dictyostelium discoideum
Source: Gene Ontology annotations
Aspect: cellular component
Evidence codes: IBA biological aspect of ancestor

A GTPase-activating protein (GAP) complex that regulates TORC1 signaling by interacting with the Rag GTPase. In human, the GATOR1 complex consists of DEPDC5, NPRL2, and NPRL3. In S. cerevisiae, this complex is referred to as SEACIT and contains the Iml1p, Npr2p, and Npr3p proteins.

Genes annotated directly (3):
- DDB_G0271288 (NPR2 family protein): part of, IBA
- DDB_G0279099 (DEP domain containing protein): part of, IBA
- DDB_G0280947 (UPF0171 family protein): part of, IBA

Identifier: GO:1990130
Synonyms: IML1 complex; SEACIT complex
Parent terms: is a protein-containing complex; part of Seh1-associated complex
